Gene list: DG(18:2(9Z,12Z)/20:3(5Z,8Z,11Z)/0:0)
Species: Homo sapiens
Database: Harmonizome dataset HMDB Metabolites of Enzymes
Link: http://www.hmdb.ca/metabolites/HMDB07255
Set type: metabolite
Association: protein-metabolite associations by manual literature curation
Measurement: association by literature curation

Genes (120):
- AGK (acylglycerol kinase)
- AKAP13 (A-kinase anchoring protein 13)
- ARAF (A-Raf proto-oncogene, serine/threonine kinase)
- ARHGAP29 (Rho GTPase activating protein 29)
- ARHGAP45 (Rho GTPase activating protein 45)
- ARHGEF2 (Rho/Rac guanine nucleotide exchange factor 2)
- ARHGEF28 (Rho guanine nucleotide exchange factor 28)
- AWAT1 (acyl-CoA wax alcohol acyltransferase 1)
- AWAT2 (acyl-CoA wax alcohol acyltransferase 2)
- BRAF (B-Raf proto-oncogene, serine/threonine kinase)
- CDC42BPA (CDC42 binding protein kinase alpha)
- CDC42BPB (CDC42 binding protein kinase beta)
- CDC42BPG (CDC42 binding protein kinase gamma)
- CDIPT (CDP-diacylglycerol--inositol 3-phosphatidyltransferase)
- CDS1 (CDP-diacylglycerol synthase 1)
- CDS2 (CDP-diacylglycerol synthase 2)
- CEL (carboxyl ester lipase)
- CHN1 (chimerin 1)
- CHN2 (chimerin 2)
- CHPT1 (choline phosphotransferase 1)
- CIT (citron rho-interacting serine/threonine kinase)
- DAGLA (diacylglycerol lipase alpha)
- DAGLB (diacylglycerol lipase beta)
- DEF8 (differentially expressed in FDCP 8 homolog)
- DGAT1 (diacylglycerol O-acyltransferase 1)
- DGAT2 (diacylglycerol O-acyltransferase 2)
- DGAT2L6 (diacylglycerol O-acyltransferase 2 like 6)
- DGKA (diacylglycerol kinase alpha)
- DGKB (diacylglycerol kinase beta)
- DGKD (diacylglycerol kinase delta)
- DGKE (diacylglycerol kinase epsilon)
- DGKG (diacylglycerol kinase gamma)
- DGKH (diacylglycerol kinase eta)
- DGKI (diacylglycerol kinase iota)
- DGKK (diacylglycerol kinase kappa)
- DGKQ (diacylglycerol kinase theta)
- DGKZ (diacylglycerol kinase zeta)
- GAL3ST1 (galactose-3-O-sulfotransferase 1)
- GMIP (GEM interacting protein)
- KSR1 (kinase suppressor of ras 1)
- KSR2 (kinase suppressor of ras 2)
- LIPC (lipase C, hepatic type)
- LIPE (lipase E, hormone sensitive type)
- LIPF (lipase F, gastric type)
- LIPG (lipase G, endothelial type)
- LPL (lipoprotein lipase)
- MOGAT1 (monoacylglycerol O-acyltransferase 1)
- MOGAT2 (monoacylglycerol O-acyltransferase 2)
- MOGAT3 (monoacylglycerol O-acyltransferase 3)
- MYO9A (myosin IXA)
- MYO9B (myosin IXB)
- PCYT1A (phosphate cytidylyltransferase 1A, choline)
- PDZD8 (PDZ domain containing 8)
- PGS1 (phosphatidylglycerophosphate synthase 1)
- PITPNM1 (phosphatidylinositol transfer protein membrane associated 1)
- PLCB1 (phospholipase C beta 1)
- PLCB2 (phospholipase C beta 2)
- PLCB3 (phospholipase C beta 3)
- PLCB4 (phospholipase C beta 4)
- PLCD1 (phospholipase C delta 1)
- PLCD3 (phospholipase C delta 3)
- PLCD4 (phospholipase C delta 4)
- PLCE1 (phospholipase C epsilon 1)
- PLCG1 (phospholipase C gamma 1)
- PLCG2 (phospholipase C gamma 2)
- PLCH1 (phospholipase C eta 1)
- PLCH2 (phospholipase C eta 2)
- PLCZ1 (phospholipase C zeta 1)
- PLEKHM1 (pleckstrin homology and RUN domain containing M1)
- PLEKHM1P1 (pleckstrin homology and RUN domain containing M1 pseudogene 1)
- PLEKHM3 (pleckstrin homology domain containing M3)
- PLPP1 (phospholipid phosphatase 1)
- PLPP2 (phospholipid phosphatase 2)
- PLPP3 (phospholipid phosphatase 3)
- PNLIP (pancreatic lipase)
- PNLIPRP1 (pancreatic lipase related protein 1)
- PNLIPRP2 (pancreatic lipase related protein 2 (gene/pseudogene))
- PNLIPRP3 (pancreatic lipase related protein 3)
- PNPLA2 (patatin like domain 2, triacylglycerol lipase)
- PNPLA3 (patatin like domain 3, 1-acylglycerol-3-phosphate O-acyltransferase)
- PNPLA4 (patatin like domain 4, phospholipase and triacylglycerol lipase)
- PRKCA (protein kinase C alpha)
- PRKCB (protein kinase C beta)
- PRKCD (protein kinase C delta)
- PRKCE (protein kinase C epsilon)
- PRKCG (protein kinase C gamma)
- PRKCH (protein kinase C eta)
- PRKCI (protein kinase C iota)
- PRKCQ (protein kinase C theta)
- PRKCZ (protein kinase C zeta)
- PRKD1 (protein kinase D1)
- PRKD2 (protein kinase D2)
- PRKD3 (protein kinase D3)
- RACGAP1 (Rac GTPase activating protein 1)
- RAF1 (Raf-1 proto-oncogene, serine/threonine kinase)
- RAPGEF2 (Rap guanine nucleotide exchange factor 2)
- RASGRP1 (RAS guanyl releasing protein 1)
- RASGRP2 (RAS guanyl releasing protein 2)
- RASGRP3 (RAS guanyl releasing protein 3)
- RASGRP4 (RAS guanyl releasing protein 4)
- RASSF1 (Ras association domain family member 1)
- RASSF5 (Ras association domain family member 5)
- ROCK1 (Rho associated coiled-coil containing protein kinase 1)
- ROCK2 (Rho associated coiled-coil containing protein kinase 2)
- SGMS1 (sphingomyelin synthase 1)
- SGMS2 (sphingomyelin synthase 2)
- SNTG1 (syntrophin gamma 1)
- STAC (SH3 and cysteine rich domain)
- STAC2 (SH3 and cysteine rich domain 2)
- STAC3 (SH3 and cysteine rich domain 3)
- TNS2 (tensin 2)
- TRPC3 (transient receptor potential cation channel subfamily C member 3)
- TRPC6 (transient receptor potential cation channel subfamily C member 6)
- TRPC7 (transient receptor potential cation channel subfamily C member 7)
- UNC13A (unc-13 homolog A)
- UNC13B (unc-13 homolog B)
- UNC13C (unc-13 homolog C)
- VAV1 (vav guanine nucleotide exchange factor 1)
- VAV2 (vav guanine nucleotide exchange factor 2)
- VAV3 (vav guanine nucleotide exchange factor 3)
